Organism: Rattus norvegicus
Source: SMPDB, Enrichment Map gene sets
Note: members projected from human orthologs

Genes (8):
- C5 (complement C5)
- C9 (complement C9)
- Cfb (complement factor B)
- C6 (complement C6)
- Cfp (complement factor properdin)
- C8a (complement C8 alpha chain)
- C3 (complement C3)
- Cfd (complement factor D)

Pathway: Alternative Complement Pathway
Identifier: SMP0063815
